Organism: Homo sapiens
Source: Orphanet rare diseases and associated genes

Associated genes (1):
- PLAAT3 (phospholipase A and acyltransferase 3): disease-causing germline mutation(s) (loss of function), PMID:37919452

Disease: Lipodystrophy-demyelinating peripheral sensory-motor neuropathy syndrome
A rare primary lipodystrophy characterized by partial to generalized loss of fat, associated with metabolic complications and variable neurological manifestations. Most patients present with lipoatrophy of the limbs and trunk, associated with muscular hypertrophy. Metabolic complications include insulin-resistant diabetes mellitus, hypertriglyceridemia, and hepatic steatosis. Major neurological involvement is characterized by demyelinating polyneuropathy. Intellectual disability has also been reported in some patients. Females may present with hirsutism, hyperandrogenism, and polycystic ovary syndrome, while males present with gynecomastia.
Identifier: ORPHA:686999
Parent terms: is a Genetic lipodystrophy; is a Autosomal recessive hereditary demyelinating motor and sensory neuropathy; is a Rare syndromic intellectual disability without multiple congenital anomalies/dysmorphic syndrome
